Organism: Homo sapiens
Source: Harmonizome dataset HPO Gene-Disease Associations
Set type: phenotype
Association: gene-phenotype associations by mapping disease genes to disease phenotypes
Measurement: association by data aggregation

Genes (130):
- A2ML1 (alpha-2-macroglobulin like 1)
- ABCC2 (ATP binding cassette subfamily C member 2)
- ABCC6 (ATP binding cassette subfamily C member 6)
- ACVRL1 (activin A receptor like type 1)
- ADAMTS2 (ADAM metallopeptidase with thrombospondin type 1 motif 2)
- AGGF1 (angiogenic factor with G-patch and FHA domains 1)
- AKR1D1 (aldo-keto reductase family 1 member D1)
- ALG6 (ALG6 alpha-1,3-glucosyltransferase)
- AMACR (alpha-methylacyl-CoA racemase)
- ANO6 (anoctamin 6)
- APOE (apolipoprotein E)
- ATRX (ATRX chromatin remodeler)
- B4GALT1 (beta-1,4-galactosyltransferase 1)
- BCS1L (BCS1 ubiquinol-cytochrome c reductase complex chaperone)
- BMS1 (BMS1 ribosome biogenesis factor)
- BRAF (B-Raf proto-oncogene, serine/threonine kinase)
- CALR (calreticulin)
- CLCN7 (Cl-/H+ antiporter 7)
- COL3A1 (collagen type III alpha 1 chain)
- CTC1 (CST telomere replication complex component 1)
- CYP7B1 (cytochrome P450 family 7 subfamily B member 1)
- DKC1 (dyskerin pseudouridine synthase 1)
- DOLK (dolichol kinase)
- DPAGT1 (dolichyl-phosphate N-acetylglucosaminephosphotransferase 1)
- DPM1 (dolichyl-phosphate mannosyltransferase subunit 1, catalytic)
- ENG (endoglin)
- EPOR (erythropoietin receptor)
- F10 (coagulation factor X)
- F11 (coagulation factor XI)
- F12 (coagulation factor XII)
- F13A1 (coagulation factor XIII A chain)
- F13B (coagulation factor XIII B chain)
- F2 (coagulation factor II, thrombin)
- F5 (coagulation factor V)
- F7 (coagulation factor VII)
- F8 (coagulation factor VIII)
- F9 (coagulation factor IX)
- FGA (fibrinogen alpha chain)
- FGB (fibrinogen beta chain)
- FGG (fibrinogen gamma chain)
- FLNA (filamin A)
- GATA1 (GATA binding protein 1)
- GATA2 (GATA binding protein 2)
- GDF2 (growth differentiation factor 2)
- GFI1B (growth factor independent 1B transcriptional repressor)
- GGCX (gamma-glutamyl carboxylase)
- GNAS (GNAS complex locus)
- HRG (histidine rich glycoprotein)
- HSD3B7 (hydroxy-delta-5-steroid dehydrogenase, 3 beta- and steroid delta-isomerase 7)
- IDH1 (isocitrate dehydrogenase (NADP(+)) 1)
- IDH2 (isocitrate dehydrogenase (NADP(+)) 2)
- IGHV4-34 (immunoglobulin heavy variable 4-34)
- ITGB3 (integrin subunit beta 3)
- JAK2 (Janus kinase 2)
- KAT6B (lysine acetyltransferase 6B)
- KLKB1 (kallikrein B1)
- KRAS (KRas proto-oncogene, GTPase)
- LMAN1 (lectin, mannose binding 1)
- LYST (lysosomal trafficking regulator)
- MAP2K2 (mitogen-activated protein kinase kinase 2)
- MCFD2 (multiple coagulation factor deficiency 2, ER cargo receptor complex subunit)
- MGAT2 (alpha-1,6-mannosyl-glycoprotein 2-beta-N-acetylglucosaminyltransferase)
- MPI (mannose phosphate isomerase)
- MPL (MPL proto-oncogene, thrombopoietin receptor)
- MYD88 (MYD88 innate immune signal transduction adaptor)
- NBEAL2 (neurobeachin like 2)
- NF1 (neurofibromin 1)
- NHP2 (NHP2 ribonucleoprotein)
- NOP10 (NOP10 ribonucleoprotein)
- NRAS (NRAS proto-oncogene, GTPase)
- PEX1 (peroxisomal biogenesis factor 1)
- PEX10 (peroxisomal biogenesis factor 10)
- PEX11B (peroxisomal biogenesis factor 11 beta)
- PEX12 (peroxisomal biogenesis factor 12)
- PEX13 (peroxisomal biogenesis factor 13)
- PEX14 (peroxisomal biogenesis factor 14)
- PEX16 (peroxisomal biogenesis factor 16)
- PEX19 (peroxisomal biogenesis factor 19)
- PEX2 (peroxisomal biogenesis factor 2)
- PEX26 (peroxisomal biogenesis factor 26)
- PEX3 (peroxisomal biogenesis factor 3)
- PEX5 (peroxisomal biogenesis factor 5)
- PEX6 (peroxisomal biogenesis factor 6)
- PGM1 (phosphoglucomutase 1)
- PLOD1 (procollagen-lysine,2-oxoglutarate 5-dioxygenase 1)
- PMM2 (phosphomannomutase 2)
- PRF1 (perforin 1)
- PROC (protein C, inactivator of coagulation factors Va and VIIIa)
- PROS1 (protein S)
- PTEN (phosphatase and tensin homolog)
- PTH1R (parathyroid hormone 1 receptor)
- PTPN11 (protein tyrosine phosphatase non-receptor type 11)
- RAF1 (Raf-1 proto-oncogene, serine/threonine kinase)
- RASA1 (RAS p21 protein activator 1)
- RBM8A (RNA binding motif protein 8A)
- RFT1 (RFT1 glycolipid translocator homolog)
- RIT1 (Ras like without CAAX 1)
- RTEL1 (regulator of telomere elongation helicase 1)
- RYR1 (ryanodine receptor 1)
- SERPINC1 (serpin family C member 1)
- SH2B3 (SH2B adaptor protein 3)
- SMAD4 (SMAD family member 4)
- SNX10 (sorting nexin 10)
- SOS1 (SOS Ras/Rac guanine nucleotide exchange factor 1)
- SRD5A3 (steroid 5 alpha-reductase 3)
- STIM1 (stromal interaction molecule 1)
- STX11 (syntaxin 11)
- TCIRG1 (T cell immune regulator 1, ATPase H+ transporting V0 subunit a3)
- TERC (telomerase RNA component)
- TERT (telomerase reverse transcriptase)
- TET2 (tet methylcytosine dioxygenase 2)
- TGFBR1 (transforming growth factor beta receptor 1)
- TGFBR2 (transforming growth factor beta receptor 2)
- THBD (thrombomodulin)
- THPO (thrombopoietin)
- TINF2 (TERF1 interacting nuclear factor 2)
- TNFSF11 (TNF superfamily member 11)
- TP53 (tumor protein p53)
- TRMU (tRNA mitochondrial 2-thiouridylase)
- UNC13D (unc-13 homolog D)
- USB1 (U6 snRNA biogenesis phosphodiesterase 1)
- VIPAS39 (VPS33B interacting protein, apical-basolateral polarity regulator, spe-39 homolog)
- VKORC1 (vitamin K epoxide reductase complex subunit 1)
- VPS13A (vacuolar protein sorting 13 homolog A)
- VPS33B (VPS33B late endosome and lysosome associated)
- VWF (von Willebrand factor)
- WAS (WASP actin nucleation promoting factor)
- WIPF1 (WAS/WASL interacting protein family member 1)
- WRAP53 (WD repeat containing antisense to TP53)
- XIAP (X-linked inhibitor of apoptosis)

Gene set: abnormality of coagulation
An abnormality of the process of blood coagulation. That is, altered ability or inability of the blood to clot. (Human Phenotype Ontology, HP_0001928)
Link: http://compbio.charite.de/hpoweb/showterm?id=HP:0001928
